GO term: 8-hydroxy-2'-deoxyguanosine DNA binding
Species: Macaca mulatta
Database: Gene Ontology annotations
Description: Binding to 8-hydroxy-2'-deoxyguanosine an oxidized purine residue found in damaged DNA.
Identifier: GO:1905773
Parent terms: is a oxidized purine DNA binding
Aspect: molecular function
Evidence codes: IEA electronic annotation

Genes annotated directly (3):
- BLM (BLM RecQ like helicase): enables, IEA
- POT1 (protection of telomeres 1): enables, IEA
- WRN (WRN RecQ like helicase): enables, IEA
